Organism: Homo sapiens
Source: Harmonizome dataset Pathway Commons Protein-Protein Interactions
Set type: interacting protein
Association: protein-protein associations from low-throughput or high-throughput protein-protein interaction data
Measurement: association by data aggregation

Genes (29):
DAB1, ITGAE, PRKCD, FYN, UBC, VCAM1, DOK1, ANKS1B, RHOC, TNS2, MAPK8IP1, PTK2, FLNA, RGS12, CDH1, PRKCZ, MADCAM1, RHOB, RABGAP1, SRC, PRKCB, GULP1, ITGA4, EED, FN1,
RHOA, TLN1, RACK1, EPS8

Gene list: ITGB7
integrin, beta 7. This gene encodes a protein that is a member of the integrin superfamily. Members of this family are adhesion receptors that function in signaling from the extracellular matrix to the cell. Integrins are heterodimeric integral membrane proteins composed of an alpha chain and a beta chain. The encoded protein forms dimers with an alpha4 chain or an alphaE chain and plays a role in leukocyte adhesion. Dimerization with alpha4 forms a homing receptor for migration of lymphocytes to the intestinal mucosa and Peyer's patches. Dimerization with alphaE permits binding to the ligand epithelial cadherin, a calcium-dependent adhesion molecule. Alternate splicing results in multiple transcript variants. Additional alternatively spliced transcript variants of this gene have been described, but their full-length nature is not known. [provided by RefSeq, Sep 2013] (NCBI Entrez Gene Database, 3695)
Link: http://www.ncbi.nlm.nih.gov/gene/3695
